Relations of Homo sapiens EGFL8 in curated interaction databases, through Pathway Commons

EGFL8 interacts with A2M (BioGRID) [PMID 33961781]; ALB (BioGRID) [PMID 33961781]; APOA1 (BioGRID) [PMID 33961781]; ATN1 (IntAct) [PMID 32814053]; BPI (BioGRID) [PMID 33961781]; BPIFB1 (BioGRID) [PMID 33961781]; C3 (BioGRID) [PMID 33961781]; CALR (IntAct) [PMID 32814053]; CCPG1 (IntAct/BioGRID) [PMID 26186194, 28514442]; CP (BioGRID) [PMID 33961781]; CRYAA (IntAct) [PMID 32814053]; CTSG (BioGRID) [PMID 33961781]; DDX39A (BioGRID) [PMID 32393512]; DLST (IntAct) [PMID 32814053]; DNAJB9 (IntAct/BioGRID) [PMID 26186194, 28514442, 33961781]; EGFL7 (IntAct/BioGRID) [PMID 26186194, 28514442, 33961781]; F13A1 (IntAct) [PMID 32814053]; FBXO28 (IntAct/BioGRID) [PMID 26186194, 28514442, 33961781]; FGB (BioGRID) [PMID 33961781]; GC (BioGRID) [PMID 33961781]; HNRNPH1 (BioGRID) [PMID 26760575]; HP (BioGRID) [PMID 33961781]; HPX (BioGRID) [PMID 33961781]; HSPA5 (BioGRID) [PMID 33961781]; HSPD1 (IntAct) [PMID 32814053].
EGFL8 interacts with IGHM (BioGRID) [PMID 33961781]; IGLL5 (BioGRID) [PMID 33961781]; JPH3 (IntAct) [PMID 32814053]; KANK2 (BioGRID) [PMID 33961781]; KRTAP10-3 (BioGRID) [PMID 25416956]; LCN1 (BioGRID) [PMID 33961781]; LCN2 (BioGRID) [PMID 33961781]; LCP1 (BioGRID) [PMID 33961781]; LIME1 (IntAct/BioGRID) [PMID 26186194, 28514442, 33961781]; LTF (BioGRID) [PMID 33961781]; MMP9 (BioGRID) [PMID 33961781]; MNDA (BioGRID) [PMID 33961781]; MPO (BioGRID) [PMID 33961781]; NEK7 (IntAct) [PMID 32814053]; OLFM4 (BioGRID) [PMID 33961781]; ORM1 (BioGRID) [PMID 33961781]; PECAM1 (IntAct) [PMID 32814053]; PIGR (BioGRID) [PMID 33961781]; PPIA (BioGRID) [PMID 33961781]; PPP2R5A (BioGRID) [PMID 33961781]; PPP2R5B (BioGRID) [PMID 33961781]; PRTN3 (BioGRID) [PMID 33961781]; PSMD10 (BioGRID) [PMID 33961781]; RAB1A (BioGRID) [PMID 33961781]; RMDN3 (IntAct/BioGRID) [PMID 21988832].
EGFL8 interacts with S100A9 (BioGRID) [PMID 33961781]; SERPINA1 (BioGRID) [PMID 33961781]; SERPINA3 (BioGRID) [PMID 33961781]; SERPING1 (BioGRID) [PMID 33961781]; SLC4A7 (IntAct/BioGRID) [PMID 26186194, 28514442, 33961781]; SMTNL2 (BioGRID) [PMID 33961781]; TF (BioGRID) [PMID 33961781]; TIMM8B (IntAct/BioGRID) [PMID 21988832]; VIM (BioGRID) [PMID 33961781]; VWF (IntAct) [PMID 32814053].